# WAY-322545

Organism: Homo sapiens
Source: Probes & Drugs

Targets (5):
- FTL (ferritin light chain): biochemical pActivity 4.7
- KMT2A (lysine methyltransferase 2A): biochemical pActivity 4.65
- MAPT (microtubule associated protein tau): biochemical pActivity 4.68
- MEN1 (menin 1): biochemical pActivity 4.65
- RORC (RAR related orphan receptor C): biochemical pActivity 4.45
